Organism: Homo sapiens
Source: Enrichr library GeDiPNet 2023
Set type: genes associated with a disease
Resource: http://gedipnet.bicnirrh.res.in/

Genes (9):
- ADAR (adenosine deaminase RNA specific)
- ATXN3 (ataxin 3)
- IFIH1 (interferon induced with helicase C domain 1)
- PDE8B (phosphodiesterase 8B)
- RNASEH2A (ribonuclease H2 subunit A)
- RNASEH2B (ribonuclease H2 subunit B)
- RNASEH2C (ribonuclease H2 subunit C)
- SAMHD1 (SAM and HD domain containing deoxynucleoside triphosphate triphosphohydrolase 1)
- TREX1 (three prime repair exonuclease 1)

Set: Degeneration Of The Striatum
